Set: MIDAZOLAM HYDROCHLORIDE
Species: Homo sapiens
Database: Harmonizome dataset DGIdb Drug Targets 2026
Link: https://dgidb.org/results?searchType=drug&searchTerms=MIDAZOLAM HYDROCHLORIDE
Set type: drug
Association: protein-drug associations by data aggregation and curation
Measurement: association by data aggregation

Genes (36):
- POR (cytochrome p450 oxidoreductase)
- TPM3 (tropomyosin 3)
- BRDT (bromodomain testis associated)
- BRD3 (bromodomain containing 3)
- BRD2 (bromodomain containing 2)
- CREBBP (CREB binding lysine acetyltransferase)
- PTH (parathyroid hormone)
- GABRR3 (gamma-aminobutyric acid type A receptor subunit rho3)
- GABRR2 (gamma-aminobutyric acid type A receptor subunit rho2)
- GABRR1 (gamma-aminobutyric acid type A receptor subunit rho1)
- TGM2 (transglutaminase 2)
- UGT1A4 (UDP glucuronosyltransferase family 1 member A4)
- UGT1A1 (UDP glucuronosyltransferase family 1 member A1)
- GABRQ (gamma-aminobutyric acid type A receptor subunit theta)
- GABRE (gamma-aminobutyric acid type A receptor subunit epsilon)
- GABRG1 (gamma-aminobutyric acid type A receptor subunit gamma1)
- GABRD (gamma-aminobutyric acid type A receptor subunit delta)
- GABRB3 (gamma-aminobutyric acid type A receptor subunit beta3)
- GABRB1 (gamma-aminobutyric acid type A receptor subunit beta1)
- GABRG2 (gamma-aminobutyric acid type A receptor subunit gamma2)
- GABRP (gamma-aminobutyric acid type A receptor subunit pi)
- GABRB2 (gamma-aminobutyric acid type A receptor subunit beta2)
- GABRG3 (gamma-aminobutyric acid type A receptor subunit gamma3)
- BRD4 (bromodomain containing 4)
- GABRA4 (gamma-aminobutyric acid type A receptor subunit alpha4)
- GABRA6 (gamma-aminobutyric acid type A receptor subunit alpha6)
- TSPO (translocator protein)
- GABRA3 (gamma-aminobutyric acid type A receptor subunit alpha3)
- CXCL8 (C-X-C motif chemokine ligand 8)
- GABRA2 (gamma-aminobutyric acid type A receptor subunit alpha2)
- GABRA5 (gamma-aminobutyric acid type A receptor subunit alpha5)
- GABRA1 (gamma-aminobutyric acid type A receptor subunit alpha1)
- TNF (tumor necrosis factor)
- CYP2C19 (cytochrome P450 family 2 subfamily C member 19)
- VDR (vitamin D receptor)
- AR (androgen receptor)
